Organism: Homo sapiens
Source: ChEA3 tissue library, all tissues
Content: genes co-expressed with the factor in samples of this tissue

Co-expressed genes (300):
SRP9, CXADR, FNBP1L, MORF4L1, TERF1, PTBP2, KCND2, ZNF714, ZNF286A, C3orf70, ENAH, WNK3, PSAT1, RO60, SETBP1, SKP1, SUMO2, MRPL42, SNRPN, FAM117B, PCDH15, AK4, TMSB15A, GET1, RP1-315G1.1,
HDAC2, L1TD1, POLR3G, GSTA4, WSB1, JAKMIP2, TUBA1A, TET1, NUDT11, FOXG1, UBE2V2, EIF4E, FAM171B, RUNX1T1, MSMO1, CD24, SALL3, RP11-493G17.4, GDAP1, SUGT1, SKIL, NAE1, HACD3, KHDRBS2, STOX2,
CBX5, ZNF93, PFN2, BTF3L4, PTPN4, HMGCS1, ATAT1, ADD2, SLITRK2, NREP, PRDM10, C18orf54, SRSF3, ELOVL6, MOB4, STMN1, NR6A1, RP11-654E17.2, RP3-525L6.2, MARCKS, MBIP, RBBP4, MORN4, PTPRZ1, USP44,
KLHL7, SLC39A10, GRIA2, CALM2, NLGN4X, RCN2, ZNF286B, AC022182.2, PRPF39, MSH2, GLMN, LDHB, GAN, AASS, ACAT2, UBE2E3, UCHL1, ANKRD18CP, ASXL3, CRIPTO3, YWHAQ, SOX11, TLK1, DNER, MARCHF6,
BEX3, COPS8, PPP1R9A, CD200, ZNF195, GABRB3, CTC-359D24.3, CRIPTO, ZNF770, CLHC1, ATF7IP, SINHCAF, TPTEP1, DPYSL2, HMGN3, ARMCX2, ZNF253, ZNF121, CREB1, ZNF680, MLLT11, FKBP3, LRRTM4, SHANK2, BEND3,
DNAJA2, AGO1, IDH1, SCOC, NANOG, ACVR2A, UBE2B, GRIA4, RPGRIP1L, ZNF644, SCAMP1, PSPHP1, UNC79, FEZ1, RUFY2, LNPK, LUZP2, ZNF677, FAM13C, FAM110B, PTPRG, VBP1, ZIC2, PPAT, PPP2R2B,
ANKRD20A5P, FXYD6, LIPM, RTN1, MAPK8, ZFP82, NAA15, PSMC6, PHF2P2, ZNF25, IL1RAP, LRR1, MAPK1IP1L, TMEM98, MAP2, TMEM167A, TRIB2, SCAI, UGP2, PCDH9, TUBB2B, RP11-340I6.6, LSM12, RAB18, C6orf62,
LCORL, TMEM35A, SOX4, ZFP42, JPT1, ZNF425, ADH5, AASDHPPT, ATL1, PHYHIPL, AC064836.3, C18orf32, STRAP, PDS5B, OBI1, BCAS2, ANKRD26, ADGRB3, PAIP2, FDFT1, RP11-240B13.2, PCDHB2, MMP16, PON2, ZNF91,
ANAPC13, CACUL1, MAGED4B, CTNND2, TUBB2A, MAGI1, DNMT3A, ZNF454, UBA3, PAFAH1B2, NCBP2, PJA2, CRMP1, BCAT1, OMG, CNN3, ZNF724, FANCL, FZD3, PPP1CB, RASSF10, RCHY1, RANBP17, IGSF1, PSPH,
CCDC90B, PAAF1, ZNF626, TCEAL8, DCLRE1C, PFDN4, SC5D, NRXN1, PCDH11X, CADM1, ARL6IP6, FBXO21, TMEM33, RRAGB, BAG4, PLPPR1, TADA1, ANP32E, HELLS, GRID2, CADM2, KIZ, PSMB5, RP11-678L1.1, MTERF1,
GPM6B, ELAVL2, PCDHB16, CHD7, GULP1, ZNF738, VSIG10, SNRPE, SOX6, ZNF232, GCSH, PAK3, SSB, BBS10, HNRNPDL, NLGN4Y, BRD3, UBE2N, IPO5P1, ST8SIA2, NOVA1, MAGED2, VDAC2, FAM217B, TRA2A,
RUFY3, BBS4, CCDC82, SKA2, PCDHB15, NBPF25P, GNG2, PRPF40A, HIBCH, BZW1, RSPRY1, TMEM41B, TMX1, ZNF281, PKIA, ZNF462, ZC2HC1A, SNCAIP, GPM6A, DNAJC18, CYP51A1, PPP2R3A, PXYLP1, INA, ZNF569

Transcription factor: ZNF883 (zinc finger protein 883)
